# osteoarthritis

Organism: Homo sapiens
Source: Harmonizome dataset GWASdb SNP-Phenotype Associations
Set type: phenotype
Association: gene-phenotype associations by manual GWAS curation
Measurement: genetic association by data aggregation from genome-wide association and other genetic association studies

A progressive, degenerative joint disease, the most common form of arthritis, especially in older persons. The disease is thought to result not from the aging process but from biochemical changes and biomechanical stresses affecting articular cartilage. In the foreign literature it is often called osteoarthrosis deformans. (Experimental Factor Ontology, EFO_0002506)

Genes (162):
GDF5, DOT1L, GLT8D1, GNL3, MCF2L, COL6A4P1, AVL9, DUS4L, COG5, ITGA4, KIRREL3, CPNE4, COL2A1, STMN2, SH3BP5, UNC5C, MFHAS1, SCN3A, NAV3, RYR3, OPCML, SORBS2, MYOF, TBC1D1, SAXO1,
PTPRD, FMN1, AGBL4, PTPRT, SENP6, ZMIZ1, EFEMP1, GSAP, SEMA6B, PLEKHA7, WWOX, ASTN2, HYCC1, MAST4, CATSPER3, SPATA6L, SPATA31E1, AUP1, TP63, TBC1D31, ALDH18A1, CHST11, CNDP1, RNF115, DYNC1I1,
NLGN1, MAGI2, ABLIM3, COL11A1, FTO, CAMK2D, ACAN, THSD7B, TSPYL5, ENAH, USP3, SPSB4, BLM, TUSC3, EIF3F, MN1, CAMK2B, PARVA, OLFM3, SPCS2, LZTR1, MSRA, WWC1, SLAIN2, TRIM41,
TAF1B, NHERF1, CDH5, SULT2B1, CCDC91, RGMA, NRP1, CTNND2, APCDD1, WIPF1, OSBPL2, BCAT1, PPA2, NTMT1, ERCC4, GNAO1, LIMS1, ALDH1A2, BAZ1A, GNA14, GRK5, SEC14L5, GRIK4, SLC9A8, MPRIP,
ARB2A, LOC100506446, LLGL1, VPS13B, PPT1, CREB3L2, NCK2, LOC643542, RNF152, JAZF1, SLC9A9, NTM, MICAL3, CAPN7, FBN2, KANSL1L, NELL2, RAB5A, CHN2, GET1, OARD1, COA8, NRP2, LOC100128714, PTBP3,
FHIT, IL1RAP, SCCPDH, ADARB2, MMP20, OR8A1, KIAA1217, WSCD2, RBFOX1, ELL, NRG1, NUP58, FUT2, DDX31, RPS6KA2, ALOX15, TMEM51, AQR, TMEM132C, BBOX1, TBX21, JAKMIP1, PSAT1, LRRTM4, ABCA13,
CPVL, ZNF608, PRKCA, PITRM1, NAALADL2, ISM1, BTNL2, DNAH10, PARD3B, NACA2, LOC100507175, PHF2

Link: http://jjwanglab.org/gwasdb/gwasdb2/gwasdb2/go_trait/HP:0002758
